Curated Gene Ontology annotations of one organism
Evidence codes: IDA direct assay

peptide catabolic process (biological process, GO:0043171)
- dpp11 (Asp/Glu-specific dipeptidyl-peptidase): involved in, IDA PMID:23246913
- dpp7 (Dipeptidyl-peptidase 7): involved in, IDA PMID:23246913

dipeptidyl-peptidase activity (molecular function, GO:0008239)
- dpp11: enables, IDA PMID:23246913
- dpp7: enables, IDA PMID:23246913

Organism: Capnocytophaga gingivalis ATCC 33624
